Relations of Homo sapiens PACRGL in curated interaction databases, through Pathway Commons

PACRGL interacts with ALX1 (IntAct/BioGRID) [PMID 32296183]; BEX5 (IntAct/BioGRID) [PMID 32296183]; DDOST (BioGRID) [PMID 35271311]; FAM3A (IntAct/BioGRID) [PMID 21988832]; GOLGA2 (IntAct/BioGRID) [PMID 32296183]; GRB2 (IntAct/BioGRID) [PMID 25814554]; GTF3C3 (IntAct) [PMID 32814053]; JPH3 (IntAct) [PMID 32814053]; MYF5 (IntAct/BioGRID) [PMID 32296183]; MYOG (IntAct/BioGRID) [PMID 25416956, 32296183]; NDUFV2 (IntAct) [PMID 32814053]; OST4 (BioGRID) [PMID 35271311]; PIK3R3 (IntAct/BioGRID) [PMID 25814554]; RCN3 (IntAct/BioGRID) [PMID 25416956]; RPN1 (BioGRID) [PMID 35271311]; RPN2 (BioGRID) [PMID 35271311]; SPRED1 (IntAct) [PMID 32814053]; TASOR2 (IntAct/BioGRID) [PMID 32296183]; TRIM55 (IntAct/BioGRID) [PMID 31391242]; TRIM63 (IntAct/BioGRID) [PMID 31391242]; TXNRD3 (IntAct/BioGRID) [PMID 32296183]; YARS1 (IntAct) [PMID 32814053]; ZBTB10 (IntAct/BioGRID) [PMID 32296183].